GO term: positive regulation of pancreatic amylase secretion
Species: Mus musculus
Database: Gene Ontology annotations
Description: Any process that activates or increases the frequency, rate or extent of pancreatic amylase secretion.
Identifier: GO:1902278
Synonyms: up regulation of pancreatic amylase secretion; up-regulation of pancreatic amylase secretion; upregulation of pancreatic amylase secretion
Parent terms: is a positive regulation of protein secretion; is a regulation of pancreatic amylase secretion
Regulates: positively regulates pancreatic amylase secretion
Child terms with annotated genes: positive regulation of pancreatic amylase secretion by cholecystokinin signaling pathway (1)
Aspect: biological process
Evidence codes: IMP mutant phenotype

Genes annotated directly (1):
- Vamp8 (vesicle-associated membrane protein 8): acts upstream of or within, IMP (occurs in pancreatic acinar cell; occurs in pancreatic acinus) PMID:18535671

Further genes annotated to more specific terms (1):
- Cck (cholecystokinin)
